Organism: Homo sapiens
Source: miEAA, NPInter mature

microRNAs (9):
- hsa-miR-376b-3p
- hsa-miR-219a-5p
- hsa-miR-376a-3p
- hsa-miR-410-3p
- hsa-miR-296-3p
- hsa-miR-218-1-3p
- hsa-miR-488-3p
- hsa-miR-1224-3p
- hsa-miR-1271-3p

microRNA set: SLAIN2
